Gene list: POLR2A K562 hg19 (part 2 of 3)
Species: Homo sapiens
Database: Enrichr library ENCODE TF ChIP-seq 2015
Set type: target genes near binding peaks of a transcription factor in ChIP experiments
Resource: http://genome.ucsc.edu/ENCODE/downloads.html

Genes, continued:
PSMD5 CNOT6 CYP51A1 INPP5K DECR2 LOC100505687 ANKRD33B DLX2 ZNF350 LRRC40 GNG10 EPOP DPP3 RPS15 TNFAIP8 ZBTB48 POFUT2 ZNF552 MIR4754 TTC38 AGBL3 CANT1 NEK2 TRABD FGFR3
BAGE RAPGEF6 LOC100287015 IRAK2 MX1 PAQR8 HADH AUP1 LEKR1 FOXN2 RAB4A DHFR LOC643339 ZNF850 TFCP2 LOC100132741 CTNS IQCC TAX1BP3 PKD2 ASB13 UBE4B SLC12A4 IREB2 SCARNA4
NCAPH2 UBR3 KIF21B GFUS REEP4 DDX56 MRPL18 LOC100505681 PPP4R1 POLR1A PIGT TCEAL8 CSDE1 CEP44 DHX58 PTBP1 ATP1B1 MIR18A ZBTB44 POLD4 SNORA27 LOC400027 CASTOR1 ZNF286A LOC100134868
PPP4R3B ATG4D LOC100505648 PEBP1 NALF1 BLMH RUSF1 CD164 DIAPH3 B4GALT5 MAPK8IP3 MED18 SLC17A5 RNF8 MOAP1 CAMTA2 GGA2 IFT25 YARS1 MYLK3 LAMTOR3 TOGARAM1 PER1 PSMB6 OGFOD2
ZPR1 CKS1B ZNF45 DOP1A MDH2 ESYT2 AGTPBP1 OTUD3 DPH7 PHF20L1 BOD1L1 ABCB8 ATP6V0E2 BAIAP3 NFU1 MRPS26 POLR2E TMEM214 AFTPH TACO1 UBL4A ZKSCAN2 ENTPD7 OTUD6B GOLT1B
SLC39A13 TMEM245 SIRT6 OGFOD3 HTT NELFA USP45 CDC14A DDX3X ZSCAN12 FAN1 SLC25A12 FOXO1 PTPN18 ZNF107 PCK2 SKAP2 RHBDF2 MDC1 QRFP ZNF696 FBXL18 YWHAG H2AX EFCAB11
FGF13 RAD54L WASL KCTD5 CBX4 TUBGCP5 SNAPC3 RBBP7 RPS6 RNF207 SNRNP200 GEMIN8 NMRK1 AGO4 EPOR SLMAP DFFA PPP3R1 ABCF3 RAD21L1 RFX2 CFAP410 GPCPD1 MCM3 SPRING1
AGO3 UIMC1 ZNF391 ZNF562 ZNF658 VPS28 MCMBP GBA1 SAMHD1 VTA1 KRCC1 RHOT2 HIGD2A SNTB2 AOPEP URM1 RBMXL1 POLK TBCE PEX16 MIR1908 DCTN4 ARF6 DYNC2I1 LOC645166
ERICH1 ZNF767P MOSPD1 GIT2 FEV UPP1 PHYH ARMC5 MAN1A1 XRCC2 WDR77 CAT TAF1 TSNAX GATB GLIPR2 RHOQ ERV3-1 GTF2H5 UVRAG SPHK2 PTPRF NAXD ARHGEF39 ZNF74
PDCD4 PRDM1 ABCC4 JMJD1C NRM CCT5 SERHL ATOX1 ZCRB1 MIR1233-2 MAGED2 BOK C5orf63 ZNF764 RPS8 TRAF3IP2-AS1 CMTM4 WDFY3-AS2 CUL4A LSM1 GATAD2B ZNF12 CAHM EEA1 FAM222B
COX6A1 MLF2 GABPA TLE6 WDR76 C11orf58 CTSK ABHD4 IKZF4 COPS6 ENOSF1 CBR4 SIRT7 WDR27 LOC100288842 E2F6 IVNS1ABP DYM TRADD KCNQ1OT1 COPS4 CRKL TREX1 MTF2 SF3B1
MCM6 TGM2 SNORD6 STIP1 EZH2 KIAA0825 TMEM86A ABHD14B ATAD5 CDIN1 TIMM9 LOC400084 RABGAP1 TDRD3 OSBPL9 NUP85 MPHOSPH6 KLHL27 HNRNPM ZNF273 MT1X TMEM38B EMC8 PRRT3 SMIM14
NDUFC2 IDE LRRCC1 TRAPPC11 OGA TUBA1C MIR499A POLI LRRC8C KIF13A LSM6 ARHGEF18 SLC48A1 UBA1 CDC123 NFRKB CPSF7 COG8 VCL CCNT2 BRD3 LOC100306975 C8orf33 TIA1 ERAL1
MIR933 RAB23 ZNF205 LIG1 SLC38A9 TNK2 S100A6 CCDC121 GLS C1GALT1 ADK THAP7 GFER ZNF230 TSLIG3A TP53I3 NRDC GORAB ALG6 CCDC77 HNRNPC ZXDC STT3A TNFAIP1 B4GALT4
COG6 PSRC1 SYNJ1 ZNF611 MIR658 DDAH2 NDUFAB1 WDFY1 PPP4R2 KDM2B ARMC8 RPL3 EIF3H LOC91948 PPP1R7 ZNF843 RAB33B LDAF1 POLR2J3 GSTCD ENTR1 ANXA2 PNRC2 FNIP1 LOC441601
DLEU1 FAM43A HEATR5A EIF2B5 MIR718 DHRS1 KLHL2 OXLD1 UBA2 TATDN2 RANBP6 TWSG1 LOC100129617 SMARCC1 C1RL-AS1 LCA5 LOC285547 EXOSC5 APOE SP110 CCNL1 CNNM3 ARL6 IFI30 SLC67A2
DYNC1H1 ITGB3BP EFHC2 CENPF CEP192 MRPS15 STK36 FN3KRP THAP8 IRS2 ZNF426 PSTPIP2 PIP4P2 CDC26 HCG25 TOR1AIP1 UNK LOC100302650 USP37 MED8 GIMAP2 STRADA TMEM127 ZNF286B SF3B3
JUNB PNPLA6 TNFRSF4 UTP3 AAGAB RTN4 CERS5 AKAP10 SDHAP3 ACTN2 PRTFDC1 DHH PCDHB13 TCAIM IL17RC EEF1A2 PPID KPNA3 ZNF37BP CCDC150 BCLAF1 FAM234B WDR18 TUBD1 TTC27
DCAF15 PAGE5 C1GALT1C1 RELL1 RELL2 LPAR5 KDM5A ANP32E KATNB1 POLR1F CCR7 SERINC3 ZFYVE26 PLPPR3 CCDC28B ADCK5 ULK1 TPK1 TMEM50B CDC45 ITSN1 H3-3A RASGRP2 MAPKAP1 ZNHIT2
DDHD2 KLF5 NDUFAF4 PPIL2 SP9 TMEM138 PRORSD1P TMED2 SIL1 SMOX LOC100129034 C2orf69 TTC28-AS1 OPLAH SLC25A23 SLC31A1 ARV1 NUDT5 DNAJC8 RNF25 RAB21 MAGEH1 PDF PTGR2 P2RX4
RPLP1 DOCK6 FNBP1L LOC642852 SASS6 ZP3 GCHFR EXO5 PPP1CA AVL9 MRPL1 PLA2G6 MERTK UBE2G1 SORBS1 PIAS3 ZNF480 SNORA71D MEA1 SEPTIN7P9 FAHD2A BLVRB DUSP18 CALR GATA1
MSI2 TIMMDC1 CCDC51 MRPL32 ZNF138 DENR RLIG1 LOC100288069 EEF1AKMT2 UMPS BCAP29 TMEM115 MFSD2B AGGF1 TOP6BL RAB20 ZNF354B HYAL3 TVP23C-CDRT4 RMI2 CA8 RETREG2 CWC15 HYCC1 RC3H2
RGS2 FAM161B ITGB7 CTBP2 ATP6V1C1 CRYZ PDCL3 AURKC PGGT1B VSTM4 GP6 PDCD1 KRT8 SMAD1 LOC100289230 ANKRD50 NABP1 PSMD14 USP32 LOC729156 GPS2 WDR83OS NDUFV2 CNKSR3 RPE
WDR37 TMEM267 MTFR1L GDF2 TEAD4 PSMA5 SAGE1 LBX2 MTCH2 TRMT61B CPS1 ARFGAP2 TM9SF1 DLX1 WNT3 MADD FLNB CETN3 LOC401431 MIGA1 LUZP6 ADAT1 CDC40 MROH8 CHST8
ALDH1A2 METTL3 DCAF6 PLIN3 CLEC3B TFB1M DNAJA1 RNF181 MATCAP2 MARCHF6 SEC24D ANO6 ZNF724 ZFP82 RBM28 LOC100130557 CAPZA1 USP19 NAA35 PNPO RREB1 FAM199X SLC29A1 RBMX2 SMIM10L2B
APOBEC3C ADA MMP17 NDUFA3 UBXN2B ZNF800 LOC284837 SMG8 VMP1 ACADSB DDX5 GUF1 KIF18A TRIM32 SERHL2 AVPR2 MAP1LC3B TRAP1 SLC52A3 TMEM219 LYN DDX27 UBE2A ARFGAP1 ZNF714
GMPR RAB11B PFKL ARL6IP6 ATF6 TAF6 ICMT F11R MTRFR MTERF4 TAF13 BRME1 FDX2 DTYMK SEC62 NAE1 MYLIP TSR2 ARL1 LOC100272228 SLC20A1 CALR3 PGAP4 LATS2 EFL1
TP73 SRPRA DDX17 ACAT2 TOM1L1 MLX DCTN3 AP1AR TIGAR MAN2B2 ZNF565 CEBPG GAL AASDH IL10RB C1orf35 ZMIZ2 PLPPR2 LINC01194 CRIP3 FAM229B PCSK9 NMUR1 MPG H4C1
PCID2 C3orf38 PAGR1 HNRNPA2B1 COG3 ZSCAN21 MIR611 HDIP1 KLHL8 NUDT16L1 MAN1B1 NFX1 BBS5 RWDD2A ABCA8 TRIP13 DMWD NDEL1 TCF15 PURPL GMIP CAMK2N1 TRMT6 TMED7-TICAM2 CHCHD5
TNFRSF10A-DT CCDC87 AP1G1 ZFP64 HGS MIR4738 ACTN4 ZNF680 PINX1 WDR75 TMEM64 ZNF215 ZNF786 GALNT11 HSD17B4 ORAI1 ANXA5 C8orf44-SGK3 IDH1 RHBDD2 MIR4664 MIR4453HG L3MBTL2 GGH ZNF491
LRRC56 YRDC TMTC3 SLC4A2 DDX1 SELENOO SNORA23 RETSAT MIR2110 MCUB KCTD11 ADAM9 TTC8 SCAF1 CITED4 MORN2 SDHC CENPL CPLANE2 MRPS18C BCL2L2 ATP2A3 MARCHF5 AFF1 POLE
AXDND1 BDNF-AS SUCO SAMTOR NICOL1 MTMR2 NUDT15 GXYLT2 ABAT LOC145783 MRPS21 ELP4 SMURF2 TSN SLC35G2 NCLN CARS1 MKLN1 SLC9A6 MYO18A CSTB CPD DDX46 GALNT7 KIAA1191
RIOX1 ZSCAN16 SDAD1 ABHD13 SZT2 QNG1 TCIRG1 LOC440173 GALNT5 NXF1 MS4A3 NDOR1 NES ATP6V1F EOLA1 LOC100130348 RUSC1 CRB2 GPR68 RANGAP1 WDHD1 CGB2 CTSD TBC1D10A TRIP12
PPP2R1B COMMD3-BMI1 ANGEL2 PPP2R3B JMY INTS7 UTP6 SNORA40 TTC31 ARG2 GMNN FASTK TXNL4A TMC7 PDIA3 LOC283050 PMF1 MAP3K7 EME1 SOSTDC1 EXOSC4 SPIN1 RABEP2 SMARCD1 AIDA
STEEP1 CCDC136 AP3M1 LINGO1 KMT2E GYPE SNORA17A TMEM62 SRSF9 SLC25A51 MIR1181 DNAJC27-AS1 CBX6 ASPM PLXNB2 MOV10 ZNF41 MSX1 NDUFAF3 ZFP41 EEF1AKMT3 LANCL1 DPH1 PREP MIR574
LZTR1 BIRC3 SELENBP1 TRUB2 KHNYN EXOC5 MRPL45P2 PAFAH2 KCTD6 ATP6V1G2 NARS1 PFKM TSEN15 BAG3 CC2D1A LRRC75B YTHDC1 NUDT13 UBAC2-AS1 U2AF1 SAP30BP RSPH9 MKNK2 SMARCA5 LOC100129196
GPR180 LETMD1 VPS50 CASKIN1 FLNC MTOR PLEKHF1 TBL1XR1 FAM180B PREPL BLM HMBS AMOTL1 TLL2 ADO ZRANB2 DAP3 RARS1 MED7 MIRLET7BHG UGCG FTL SNORD55 CTCFL SENP2
DEPP1 PPM1E SP140L CEP72 RPS6KA4 MIR4656 CSRNP2 RAMAC MSMO1 NQO2 GPATCH11 MINDY4 EFEMP2 ZNF280A CLCF1 LMOD1 CRTC3 UBE2B LOC100133091 CEBPD TST ACTB VPS13B VPS25 MED15
ITGB1BP1 SNX27 RAD17 C9orf78 SLC25A39 RPS6KA5 ABL1 ARIH2 TRPC4AP MBIP M6PR TSEN2 CERS6 ATMIN TPRKB XPA ZNF408 TDG NBR2 C2orf68 MIR197 GPAT3 CHTF18 KLHL12 SRP68
CD59 STAT1 CDCP1 SLC25A16 CBFA2T2 RHBDD1 ZNF572 SPG11 SPATA2L MED4 HADHB NDRG3 NUFIP1 NF2 SLC22A5 ENDOU ERI1 B2M EPC2 FBXW7 SDF2L1 IGF2BP1 IFI27L1 TTC21B MED23
MYH7B PKM VWDE SACK1G BCAS2 NT5C3B DDX39B ESPL1 ZNF33A EIF2D DHX38 WDR44 MIR3649 ATP8A1 ZBTB5 COA4 SRP14 CDCA7L RPS27L SETD2 PDSS2 RPS5 FXYD1 RAD18 LOC100506343
SLC16A9 PITPNB HSPA9 STON1 KLHL17 SELENOW KMT5C ZNF418 NAPRT ZMYM4 NIF3L1 ANKRD36B RIDA ARVCF LOC100505738 IFT20 ZNF233 HBZ NUP43 PLRG1 STX4 LOC81691 ZBTB4 SERTAD2 NCKAP1
SNORD63 TMEM35B GNS MCM4 CEP170 GGCT GTF3C6 WDR45 CBR1 ARL5A ARPC1A MIR4757 ZNF28 PLEKHN1 LNX1 MGC16703 RUSC1-AS1 PHKG2 ZNF655 CATSPERZ FBXL8 SCN9A STOML2 FNIP2 ZHX1-C8orf76
TRAPPC2B ERCC8 CEP43 RNF182 ARFIP1 RNF20 DOK1 ARID5A GSDMD MRM2 URB1-DT DSCR4 SLC71A1 KIAA1328 SNX11 PRPF38B OSR2 BAZ2B ZNF878 NHERF2 FBXW8 HYI CRIPT ZNF335 ANP32AP1
INKA2 C1orf52 SERF2-C15ORF63 DPH3 PLEKHM1P1 ATP23 ARHGAP12 PITX3 CEP63 SH3GL3 ORC3 CDADC1 ZNF195 TGFB1 PRKDC ZNF706 MFAP3 ASB1 MIR145 ZNF257 ACTN1 SP2 PDGFB ELOVL7 AJM1
COA7 FAM89A CYB5R4 BET1 MED20 ECE1 MIR3190 FOXH1 CHD8 ALAD GPR63 GNL3 ABHD17B HS3ST3B1 PLPP7 FAAP20 QTMAN UEVLD SMURF1 LOC100132774 NFYC SPCS2 GPKOW CALM1 LMNTD2
RNASEH1-DT TMEM106B PSMA1 METTL15 ZNRF1 LOC100129518 HMBOX1 FOXRED1 ARSG BBS10 SUGP2 DYRK3 ATPSCKMT TARS1 RABGEF1 CBX7 GANAB LARP1B DDX50 LOC440925 DNAJC25 ENTPD3 DARS2 CFAP184 ZNF530
BCL2L2-PABPN1 MEX3A CYTH2 RRP7A SMARCA4 SLC29A2 ARPC4-TTLL3 GEMIN6 DCAF8 DGCR6L THAP9 SLC25A4 PDXK ZDHHC12 BAX LOC727710 TMEM95 LBH DNAJC11 STIMATE PRIMPOL FGGY CYBA KDM4B ZMIZ1
NUP188 UBE2T CREB1 GPATCH8 OFD1 RHOT1 TRIM38 CALU RHEBL1 NAA30 TYW1 SNORD46 R3HCC1L FBXL3 UNKL MCRIP1 UQCC6 TUBGCP6 SUPT4H1 SMG6 CENPK TSG101 ZFYVE16 ZNF573 CFAP298
MAPK11 DUSP10 RWDD2B RGP1 MAPDA TTC4 RPP30 DBF4 LINC01446 GLRX NSA2 PRDM10 ERCC2 GFOD3P RDH13 DCXR SLC12A6 SIRT1 SMC3 MED17 MRPL49 ANKZF1 ERLEC1 LOC339290 NDUFAF7
SLC9A8 NRF1 ARCN1 PDHX NDUFA9 GLB1L2 RRAGC FLYWCH1 EPG5 KRT19 NEK5 TNKS2 CNNM4 UBE2E3 HEATR1 LOC286059 LMF2 MYSM1 CRYBB1 TMEM258 C21orf91 SAPCD2 ACBD6 MSRB1 ALG12
LOC100505783 RARS2 AGPS CTH KMT5A VDAC3 PNMA8A KRTCAP2 HSP90AA1 SIRT4 CHIC1 MAPKBP1 MUC4 UNC5B H2BC9 TRIM59 DNAJC18 GPC2 PEDS1-UBE2V1 PYM1 PRAME ZSWIM6 LOC100131067 MSANTD3 COX8A
SP6 SEMA3G RNF187 LOC100130705 RASA3 NPTXR ATP6V0E1 AASDHPPT SMIM12 SPNS1 COA1 RND1 IMMT LIG4 THAP6 TEX30 USP48 STAM2 HNRNPK SPTSSA FGFR4 ABCB6 MARCKSL1 GPR157 USP31
DCAF17 SLC40A1 ZNF35 WDR7 ZNF576 ARSK BIRC5 CATSPER2P1 MOCOS COPS7B ANLN RPL14 KCTD12 PLS1 ABCC5 NAA25 MAP2K3 SLC25A45 ZNF672 TMEM141 UNC93B1 ZNF468 NDC1 VCF1 ZNF25
SNRPD3 DNAL4 TBX18 FAM53B N4BP2L2 C17orf58 OGDHL FZD1 PIH1D1 ZNF20 TRA2B SNX2 COX5B XRCC1 MS4A13 PKN1 BLOC1S2 LOC100128361 NUFIP2 GTSE1 MFAP1 PRMT5 RSL24D1 NUP205 PTCD2
ZNF326 MITD1 JMJD7 ZFC3H1 POGLUT1 GTF2H3 RFK DLL4 FLVCR1-DT TMEM126A LPIN1 ZBED8L TEX2 PRMT7 STX1A SRRM2 EIF2B3 KIZ METTL9 PNRC1 NAA50 CPT1B DBF4B NTPCR TMED8
GRAP2 HSPA1L LOC100507250 KHSRP HSF2 TRIM56 SNHG4 SAP30 CCNI MAFF SSU72 MRPL17 COQ8B MRFAP1 TP53TG1 LOC100289509 CMSS1 SRRM3 SRPK2 TMEM250 MRPL50 ABT1 ZNF296 XYLB PPIEL
STOM LIAS ANKMY2 CPNE3 RWDD4 COASY RPL21 KPTN ZSCAN20 ATAD1 GAB1 TMEM60 CLIC3 LOC147804 HDAC3 SNORD42A VILL SAYSD1 TSPAN12 KIF5A IKBKB TUBAL3 HDLBP MACF1 PAXBP1-AS1
RTL10 LAGE3 LOC401397 ST8SIA6 ABHD14A C3orf80 NNT SCNM1 AKR7A2P1 BRCC3 NOPCHAP1 RABL2B RRN3 UBALD1 UQCRFS1 CABIN1 NCR3LG1 CAMLG DARS1 LOC729013 HS3ST3A1 MIR4691 CYRIB TNFAIP2 GOLGB1
MAFK FANCA STX11 RPUSD2 FAM114A2 ZNF846 PFKFB3 PRDX6 FAM86FP PLCB3 ZNF709 ITGAV CMC4 STAG3L3 KMT2E-AS1 FKBP2 ZNF75A FUNDC1 CHMP2B TXNDC12 FPGT TMEM51-AS1 KMT2C CNOT4 SLC25A6
RUNDC1 LOC257396 RNF34 TXLNA SCARB2 ZNF789 AGAP1 TMEM175 RPS29 PRECSIT AP4E1 HAPSTR1 RBM25 FLVCR1 NUSAP1 SIPA1L3 RNF5P1 MED28 SIGMAR1 TRNAU1AP CNOT10 CNTROB LYRM7 ZMAT3 PMF1-BGLAP
PTPN23 CAPN7 IWS1 SUCLG2 ZNF112 RNF166 TTC9B THOC5 ATF1 TOP1MT SLC7A5P2 TGFBR1 MTMR10 SLC75A1 BRAP LOC729852 ANGEL1 LINC00173 KCTD18 GRINA ZFP91-CNTF MTMR14 ZNF543 NAF1 MYL12B
CYC1 TSC1 LOC100288846 SNORD80 KMT2A EPC1 MRPL55 ZBTB17 SLX4 PPWD1 WDR73 ATP5MK EMC9 MDH1 MAP2K1 ALKBH3 CIZ1 QKI DBI DESI2 MOB3A PTGER3 TBC1D22A PSMD7 ZNF566
USP3 EPHX2 WHRN ALDH18A1 MST1 TPCN1 MIR423 VPS13D DACT3 MIR4707 SPAG17 MANEA SLCO4A1 ANXA11 FBXL13 CCDC116 EMC7 GYPA ALAS1 SHQ1 NEDD4L ZNF799 GALK2 ZNF490 MKRN1
PPM1F KGD4 AMD1 PDE6D FICD OXCT1 CFAP69 TMEM234 COQ10B BAGE5 NME6 STK4 MED25 SAFB ZNF772 TRAF6 NFKBIZ AP2M1 HSPA4 HNRNPA1L2 TEFM FKBPL DUSP21 LOC283481 MRPS9
RABEPK CARS2 MED11 SP8 KTI12 PRIM2 SDHD PPM1B CIT MIR1915 MKRN2 EEF1AKMT1 TMEM131 RNF213 TASP1 NCKAP5L GOLPH3 NSMCE2 CA5BP1 IFT140 CLTB CCDC24 CNP UBLCP1 FOXRED2
GNPAT COX7B YWHAH C15orf40 NMNAT1 FLJ40852 TSLIG1 MRTO4 RTTN ZNF792 MLLT10 ABHD14A-ACY1 ERI2 DIPK1B CWF19L2 CAB39 SLC9A2 BRD9 SLC12A9 ATP1A1-AS1 FMR1 TXNDC2 SPART-AS1 RBM43 LOC100289361
ACOT7 VPS26C CPED1 HPD GUCD1 AFG2A ATP5F1D TRMT61A EYA3 ZNF700 ABCA2 LOC595101 TTC1 SIVA1 RSBN1L RAB22A SYNJ2BP RFESD H3C4 SERINC4 H6PD SMG5 MAP2K4 SELENOH MALT1
TOMM5 AREL1 SSX1 PAAF1 RAB3IP KBTBD2 FLOT2 PIK3R3 TESK2 LYSMD3 ERH PTRH1 LYPLA1 BLVRA MARCHF2 WDR35 IL10RA NRDE2 DEF6 TTK ZNF544 GSTP1 DOCK8 PRR13 RAD51AP2
ARMC7 CLASP1 SPAG16 SSR2 WDFY2 GLYCTK LOC100128881 SUGCT EIF4H CCDC82 CYCS NCK1 NECTIN2 EFNA1 CTHRC1 ADAMTS14 CYTH4 BROX LOC285540 LOC389247 CSGALNACT2 SAMD9 LOC100287036 LOC144481 PDAP1
KPNA6 BRIX1 NDUFB3 ATAD3B NAA11 ZNF248 SPAST PAQR3 COG5 C1D NOA1 TGOLN2 ADM ATP6V1H CACUL1 CNNM2 SYNGR2 PLCD3 URGCP-MRPS24 POM121 ZBTB1 MTMR4 LOC646851 PDCD7 HIGD2B
LOC115110 TRIT1 MAST2 CTBP1 GLUD2 DEF8 STK24 SPI1 SLC7A5P1 ATG2A DCAF7 MKNK1 LARS1 GTSF1 BPNT1 COMMD10 WDR31 MIR93 H2AC4 RAB5B EIF2S1 ANKRD46 PIGC SNORD31 DLEU2
TNFRSF8 GMCL1 H1-10-AS1 GPBP1L1 HSF2BP ZNF519 SSBP1 CNEP1R1 PMM2 PFAS NUDT12 YOD1 LTBR ATP6V0D1 PORCN TNPO3 WDR3 LOC339807 ARSA SARS1 RCOR3 LAS1L GATD1 ORC2 LIPT1
RB1 MRPS12 DOT1L YIPF6 LOC730227 SP5 VCF2 GGT7 FKBP3 GNB1L ISOC1 UNC119 ZNF781 UBXN8 MCFD2 N4BP1 CCNYL1 C20orf204 TMEM158 RBL1 CBFB TRIM62 CLIC2 CBY1 TMPPE
CTRL RALGDS DDA1 CCDC117 SUPT16H WAPL FAM216A ZNF347 LOC100132526 NUDC TIPIN ARMC10 NDUFA13 LPXN CSNK1E ZNF844 FAABTP UBQLN2 LOC284023 SEC63 SYNCRIP RANBP3 TMEM120A XRCC4 ZNF222
TAF4B MCPH1 MIR4710 DRAM2 GID4 HTATSF1 TXN STYX RPL21P28 NDUFV3 MAP2K5 TTC14 ALDH2 GPN3 MBNL2 ANKRD10 PHKA2 ZNF664 ZNF664-FAM101A DNAJB1 TRAPPC4 FAM133B RNF121 LOC728024 LOC100507246 LOC439994
ANKRD34A CDK9 TRMT112 LRRC20 EPB41 EFTUD2 SEMA4B NARS2 TCEANC PIEZO1 KLLN CDHR2 TMEM263 EXOC8 DNASE2 VCPKMT PSMC2 G3BP1 NAB2 CEP131 TIGD6 SNX33 ASB8 CHLSN TNFRSF10B
AHCYL1 SETDB2 TULP3 RABL6 SLC35A4 NAP1L5 HAUS8 AP4M1 CACNA2D4 GSN FAM86DP LOC100506810 PEX26 FAM217B SNX8 UCHL3 PHF2 EFR3A ZNF546 TNIP2 ALG14 BATF2 PTPDC1 ADAM22 CWF19L1
KPNA2 UPF1 SWI5 ATP6V0B ROMO1 TAF8 ITPRIP NABP2 KNOP1 INCA1 PLA2G12A WNK4 SNORA54 CTNNBL1 PKD2L2 VSIR NUB1 USP33 SPTY2D1 C11orf24 VMA21 LINC00200 MCRIP2 POLR2L WIZ
ARNT GUSBP2 DLGAP1-AS1 ELOC PKN2 PRKRA KATNA1 USP53 CLIP2 NIFK DIRAS1 FAM219B ALS2 MYO1D IMMP1L MIRLET7D FLYWCH2 WDR20 SUSD6 TRAPPC2L SNORA80B NUP62 ERBB3 TOMM6 BRD3OS
DUS1L TOMM22 FCGR2A LTV1 ZSCAN23 LOC338739 DHX36 MPDU1 RNU4ATAC HSPA12A VDAC2 HSPBAP1 MTFMT EID1 ZNF684 SLX9 CCDC93 THEM6 RBM14 SGPP1 MIDEAS PSME1 RINL NFE2L3 TNFRSF1B
IBTK KLF16 SLC4A1 MRPS10 MIR141 UHRF2 TRIP6 MIOS ARMC6 PCMT1 RNF32-DT RNF141 PLOD1 RNGTT LRRC27 CRAT STK38L RNF114 LOC100505826 GTPBP6 HERC1 FTH1P3 UBE4A SLC31A2 MFN2
RSPH14 LOC100506874 UFL1 RAB31 NUCB2 CACYBP CNOT11 CSRNP1 CSNK1A1 MIR219A2 YWHAB LOC641518 LIN9 ZNF674 IFT57 HBS1L ECE2 ZNF337 ZSCAN30 MIR4706 ZNF594 EWSR1 CPTP ATIC HNRNPH2
GTPBP1 SCAMP3 LOC148189 IRAG1-AS1 THUMPD2 TRAF2 KLC3 LOC100129845 LOC286467 GGNBP2 GAS2L3 STYXL1 CASS4 TENT2 LOC202781 NUDT14 NFIC BRCA1 PEX14 ORC5 CEP70 EHD1 GDF15 CBFA2T3 LOC400655
HTR7P1 TMEM185B ANKRD39 PIGK ACY3 ACSF3 TLR5 CFL1 IQUB USPL1 LRPPRC AP2B1 ZNF841 MRPS17 TTC21A CDNF EHD2 ZNF669 FAM76B UQCC3 ZNF589 ITPRID2 SMG7-AS1 TXNDC5 MORN4
TBCD ABHD10 BYSL TFR2 PEX11G SYCE2 ESD VWA8 SPG7 TOLLIP MTSS2 PGPEP1 DGCR6 SLC38A6 CFAP157 PTRH2 TRIM68 LIPH COA5 TFDP1 MEGF8 PSEN1 BCL7B TMEM198B ZNF695
KIF2C CCDC57 KHDRBS3 ETV1 MAT2A CLTCL1 TDP2 PPDPF BTG3 DISP1 GLB1 TBX3 IKBIP DDIT3 TTLL1 RGL2 MLLT1 S100A4 RPS14 SART3 KIF20A CHRNG SPIN2B ISCA1 DOK2
SUMO1 MLST8 ZNF598 RNF149 CCNB1 CLUHP3 NSUN3 UBQLN1 TERF1 DCBLD2 SNHG20 LOC100131347 RTEL1 RFX1 TMEM14A APOBEC3B H3C2 SNX18 DSG2 FBXO3 FOXL2NB MIR1915HG REEP6 NAGA OXSR1
PKLR ZBTB49 FBF1 NIPBL NPLOC4 GAPVD1 SNORA52 STAC3 VPS26B CPSF6 PBK FN1 LSM14B HADHA S100PBP SGO1 RNF43 KXD1 PPP5C SPINDOC RUBCN TMUB2 CHCHD6 BCL2L1 GTF2A2
SNORD53 GLRX3 LOC554206 CPEB2 FSCN1 MIR1236 LOC100506930 ENTPD4 NFS1 RANGRF DXO IGFBP4 WDR59 GPR3 LOC100131564 ZNF431 DCUN1D4 IFIT5 C1QL4 ADD2 SNX16 ZSWIM7 NEMP2 POLR1E SCAF11
NIPA2 PEX11B SUFU PATZ1 NOTCH1 GPRASP3 SNHG7 LOC388849 GSTM4 PDHB SEPTIN11 SETD6 TOP3A HMGB3 OTULIN UTP14A FGF5 SERTAD1 CCSER2 GYS1 GATD3 PANX2 CDKN2C DCLRE1B SYF2
GLE1 FUCA1 SENP1 MINPP1 NDUFA5 RDH10 SRSF11 FAM86C1P MITF OSBPL8 SAXO6 ANKEF1 PIGM PYGB SNX19 SART1 MPHOSPH8 GLUD1 EPM2AIP1 CAPZB PHETA1 LOC100506963 ADAM10 MAP3K21 PRR11
NDUFA2 ABHD11 ENTPD6 ZFAND3 ZCCHC4 FTH1 SBNO2 WDR82 CSTF1 MED19 SPC24 PFDN5 NAMPT CPNE8 VPS53 LOC220729 KIF4A PHTF1 SAAL1 ITGB1 NSUN6 LGR4 GJC3 FKBP8 STARD3NL
